Organism: Sus scrofa
Source: Gene Ontology annotations
Aspect: biological process
Evidence codes: IDA direct assay; IEA electronic annotation; ISS sequence or structural similarity

Genes annotated directly (3):
- GJA1 (gap junction protein alpha 1): involved in, IDA (occurs in smooth muscle cell of the coronary artery) PMID:18239136
- GJA5 (gap junction protein alpha 5): involved in, IDA (occurs in smooth muscle cell of the coronary artery) PMID:18239136
- HYAL1 (hyaluronidase 1): involved in, IEA; ISS

Genes annotated directly: involved in, IEA (8):
- PDGFB (platelet derived growth factor subunit B)
- SYAP1 (synapse associated protein 1)
- PDGFRB (platelet derived growth factor receptor beta)
- TLR4 (toll like receptor 4)
- MARS1 (methionyl-tRNA synthetase 1)
- PDGFRL (platelet derived growth factor receptor like)
- HAS2 (hyaluronan synthase 2)
- IQGAP1 (IQ motif containing GTPase activating protein 1)

GO term: cellular response to platelet-derived growth factor stimulus
Any process that results in a change in state or activity of a cell (in terms of movement, secretion, enzyme production, gene expression, etc.) as a result of a platelet-derived growth factor stimulus.
Identifier: GO:0036120
Synonyms: cellular response to PDGF stimulus
Parent terms: is a response to platelet-derived growth factor; is a cellular response to growth factor stimulus
